# positive regulation of protein localization to cell periphery

Organism: Sus scrofa
Source: Gene Ontology annotations
Aspect: biological process
Evidence codes: IEA electronic annotation

Any process that activates or increases the frequency, rate or extent of protein localization to cell periphery.

Genes annotated directly: involved in, IEA (4):
- EIF4G1 (eukaryotic translation initiation factor 4 gamma 1)
- PIAS1 (protein inhibitor of activated STAT 1)
- SNCA (synuclein alpha)
- VPS35 (VPS35 retromer complex component)

Further genes annotated to more specific terms (41):
- GPSM2 (G protein signaling modulator 2)
- RAMP3 (receptor activity modifying protein 3)
- ZDHHC5 (zinc finger DHHC-type palmitoyltransferase 5)
- STAC2 (SH3 and cysteine rich domain 2)
- ATP2B4 (ATPase plasma membrane Ca2+ transporting 4)
- DSG1 (desmoglein 1)
- CNPY4 (canopy FGF signaling regulator 4)
- CLN3 (CLN3 lysosomal/endosomal transmembrane protein, battenin)
- CNST (consortin, connexin sorting protein)
- ACSL3 (acyl-CoA synthetase long chain family member 3)
- TNF (tumor necrosis factor)
- WNT3A (Wnt family member 3A)
- GPER1 (G protein-coupled estrogen receptor 1)
- SPTBN1 (spectrin beta, non-erythrocytic 1)
- AKAP5 (A-kinase anchoring protein 5)
- PLS1 (plastin 1)
- DPP10 (dipeptidyl peptidase like 10)
- EFCAB7 (EF-hand calcium binding domain 7)
- ARF6 (ADP ribosylation factor 6)
- STAC (SH3 and cysteine rich domain)
- NKD2 (NKD inhibitor of WNT signaling pathway 2)
- ITGA3 (integrin subunit alpha 3)
- PGRMC1 (progesterone receptor membrane component 1)
- STX4 (syntaxin 4)
- NUMA1 (nuclear mitotic apparatus protein 1)
- RACK1 (receptor for activated C kinase 1)
- VIL1 (villin 1)
- CIB1 (calcium and integrin binding 1)
- EPHA2 (EPH receptor A2)
- EZR (ezrin)
- KIF5B (kinesin family member 5B)
- PRKCI (protein kinase C iota)
- PKP1 (plakophilin 1)
- ITGB1 (integrin subunit beta 1)
- ARHGEF16 (Rho guanine nucleotide exchange factor 16)
- TREM2 (triggering receptor expressed on myeloid cells 2)
- RANGRF (RAN guanine nucleotide release factor)
- STAC3 (SH3 and cysteine rich domain 3)
- SQSTM1 (sequestosome 1)
- WNK3 (WNK lysine deficient protein kinase 3)
- CLIP3 (CAP-Gly domain containing linker protein 3)

Identifier: GO:1904377
Synonyms: up regulation of protein localization to cell periphery; up-regulation of protein localization to cell periphery; upregulation of protein localization to cell periphery
Parent terms: is a positive regulation of protein localization; is a regulation of protein localization to cell periphery
Regulates: positively regulates protein localization to cell periphery
Child terms with annotated genes: positive regulation of protein localization to plasma membrane (38); positive regulation of protein localization to ciliary membrane (1); positive regulation of protein localization to cell cortex (2)
